# ACys amyloidosis ORPHA:100008

Organism: Homo sapiens
Source: Enrichr library Orphanet Augmented 2021
Set type: genes associated with a disease
Resource: http://www.orphadata.org/

Genes (101):
- ITGB5 (integrin subunit beta 5)
- VWF (von Willebrand factor)
- CCDC149 (coiled-coil domain containing 149)
- TCN2 (transcobalamin 2)
- CTSA (cathepsin A)
- TNFSF13 (TNF superfamily member 13)
- LAMB2 (laminin subunit beta 2)
- CST3 (cystatin C)
- GRINA (glutamate ionotropic receptor NMDA type subunit associated protein 1)
- GSN (gelsolin)
- ZNF385A (zinc finger protein 385A)
- CYP27A1 (cytochrome P450 family 27 subfamily A member 1)
- TPPP3 (tubulin polymerization promoting protein family member 3)
- CDC42EP1 (CDC42 effector protein 1)
- GRN (granulin precursor)
- HNMT (histamine N-methyltransferase)
- PNKD (PNKD metallo-beta-lactamase domain containing)
- RIN2 (Ras and Rab interactor 2)
- FCGRT (Fc gamma receptor and transporter)
- MAFB (MAF bZIP transcription factor B)
- ARHGEF10L (Rho guanine nucleotide exchange factor 10 like)
- CDC42EP4 (CDC42 effector protein 4)
- GGTA1P
- IFITM3 (interferon induced transmembrane protein 3)
- WLS (Wnt ligand secretion mediator)
- RASSF4 (Ras association domain family member 4)
- ZBTB47 (zinc finger and BTB domain containing 47)
- PXDC1 (PX domain containing 1)
- SIGLEC1 (sialic acid binding Ig like lectin 1)
- WDFY3 (WD repeat and FYVE domain containing 3)
- ZDHHC1 (zDHHC palmitoyltransferase 1)
- FAM20C (FAM20C golgi associated secretory pathway kinase)
- ABLIM3 (actin binding LIM protein family member 3)
- TRIM8 (tripartite motif containing 8)
- GAA (alpha glucosidase)
- DUSP3 (dual specificity phosphatase 3)
- UBXN6 (UBX domain protein 6)
- RNASE1 (ribonuclease A family member 1, pancreatic)
- CTSD (cathepsin D)
- RAB32 (RAB32, member RAS oncogene family)
- ARHGEF40 (Rho guanine nucleotide exchange factor 40)
- TMEM144 (transmembrane protein 144)
- TK2 (thymidine kinase 2)
- CEBPD (CCAAT enhancer binding protein delta)
- TIMP2 (TIMP metallopeptidase inhibitor 2)
- CD14 (CD14 molecule)
- PINK1 (PTEN induced kinase 1)
- CSF1R (colony stimulating factor 1 receptor)
- SERPINB6 (serpin family B member 6)
- RAB31 (RAB31, member RAS oncogene family)
- PDK4 (pyruvate dehydrogenase kinase 4)
- NDST1 (N-deacetylase and N-sulfotransferase 1)
- LRP1 (LDL receptor related protein 1)
- KLF4 (KLF transcription factor 4)
- C1QB (complement C1q B chain)
- RHOB (ras homolog family member B)
- LPAR1 (lysophosphatidic acid receptor 1)
- GASK1B (golgi associated kinase 1B)
- CD68 (CD68 molecule)
- CLEC3B (C-type lectin domain family 3 member B)
- TMEM176B (transmembrane protein 176B)
- NACC2 (NACC family member 2)
- IL13RA1 (interleukin 13 receptor subunit alpha 1)
- CRAT (carnitine O-acetyltransferase)
- SERPINA1 (serpin family A member 1)
- PLXNB2 (plexin B2)
- TMEM176A (transmembrane protein 176A)
- C1QC (complement C1q C chain)
- LRP3 (LDL receptor related protein 3)
- PID1 (phosphotyrosine interaction domain containing 1)
- TBC1D9 (TBC1 domain family member 9)
- CTSB (cathepsin B)
- CRYL1 (crystallin lambda 1)
- PSAP (prosaposin)
- ZMYND15 (zinc finger MYND-type containing 15)
- ATP6V0D1 (ATPase H+ transporting V0 subunit d1)
- PLD3 (phospholipase D family member 3)
- TST (thiosulfate sulfurtransferase)
- CUEDC1 (CUE domain containing 1)
- SIRPA (signal regulatory protein alpha)
- GAS2L1 (growth arrest specific 2 like 1)
- RXRA (retinoid X receptor alpha)
- TNS1 (tensin 1)
- SMPDL3A (sphingomyelin phosphodiesterase acid like 3A)
- IQSEC2 (IQ motif and Sec7 domain ArfGEF 2)
- SHTN1 (shootin 1)
- TGFBI (transforming growth factor beta induced)
- SERPING1 (serpin family G member 1)
- THBD (thrombomodulin)
- ZNF703 (zinc finger protein 703)
- C1QA (complement C1q A chain)
- NUCB1 (nucleobindin 1)
- TOLLIP (toll interacting protein)
- TNFRSF1A (TNF receptor superfamily member 1A)
- LTBR (lymphotoxin beta receptor)
- MGLL (monoglyceride lipase)
- GNPTG (N-acetylglucosamine-1-phosphate transferase subunit gamma)
- IGFBP7 (insulin like growth factor binding protein 7)
- BRI3 (brain protein I3)
- LYNX1 (Ly6/neurotoxin 1)
- RNF130 (ring finger protein 130)
